Organism: Arabidopsis thaliana
Source: Gene Ontology annotations
Aspect: molecular function
Evidence codes: IBA biological aspect of ancestor; ISS sequence or structural similarity

Genes annotated directly (5):
- APG12B (Ubiquitin-like superfamily protein): contributes to, IBA
- APG5 (autophagy protein Apg5 family): contributes to, IBA
- APG8A (Ubiquitin-like superfamily protein): enables, ISS PMID:12070171
- APG8H (Ubiquitin-like superfamily protein): enables, ISS PMID:12070171
- ATG12A (Ubiquitin-like superfamily protein): contributes to, IBA

GO term: Atg8-family ligase activity
Catalysis of the covalent attachment of the ubiquitin-like protein Atg8 family modifier to phosphatidylethanolamine or phosphatidylserine on a membrane.
Identifier: GO:0019776
Synonyms: APG8 ligase activity; Atg8-like ligase activity
Parent terms: is a ubiquitin-like protein ligase activity
